Transcription factor: SATB2 (SATB homeobox 2)
Species: Homo sapiens
Database: ChEA3, ARCHS4 co-expression library
Content: the 300 genes whose expression follows the factor's most closely across public RNA-seq samples

Co-expressed genes (300):
MEF2C MPPED1 MTND4P9 PLXNA4 ANK2 ZBTB18 NHSL1 TCF4 ADCY1 PTPRD GRIN2B CHL1 DLG2 LRRC7 FOXG1 NBEA CUX2 NKAIN2 MN1 MYT1L KALRN TRIM2 ARHGAP21 ADGRL3 APC
POU3F2 TAFA1 KIAA1549L CDKL5 PPFIA2 EPHA5 AKAP9 TRMT9B SLC44A5 NTRK3 FUT9 FRMPD4 SNAP91 NXPE1 ANKRD36 MARK1 TMOD2 RUNX1T1 AKT3 ADRA2A CEP170 ZNF91 GUCY1A2 DPYSL2 CSRNP3
RPAP2 GLRA2 PLXNA2 TIAM2 CORO2B NRXN1 CAMSAP2 MAGI2 SHTN1 SCN2A DOCK3 ROBO2 SHC3 DLGAP1 ANKRD36C FAT3 CCDC88A CADM2 KIAA0408 MAP1B KCNV1 ADD2 ASXL3 MIPOL1 DCX
MAP2 RGS7BP KIDINS220 ASTN2 ATRNL1 RBFOX1 SOX5 SEPTIN3 CDK5R1 NXPE4 TMEM108 PCLO DCLK1 SPTAN1 GRM5 PLCB1 SCN3A CSMD2 FRK CLASP2 B3GALT2 ATP9A ERC2 ZNF471 ATP10B
CEP95 ZEB2 NUDT3 SPIRE1 INTU ARHGAP32 RNF182 EPHA3 DOK5 DACT1 MYCBP2 GRM7 CNR1 CCSER1 PAK5 RIMS1 ADGRB3 ADAM23 KCNA2 HSPD1P14 GARNL3 ADAM22 KIAA0319 CDH4 DAB1
KCNQ3 SCN8A PSD3 PLPPR5 ZNF382 BDP1 ZNF704 TTC3 POU3F3 NETO2 TENM4 CACNA1E TANC2 KBTBD11 NEXMIF R3HDM1 TTLL7 KIF1B SGO1P1 PPP2R2B FGF13 ZNF823 SGIP1 LRP1B TBC1D32
DLGAP2 NTM DYNC1I1 HECW1 MAPT NCAM1 LONRF2 NAV3 ATRX BPTF TMEM132B EFCAB7 ICA1L DGKI RAP2A PEX5L MYO5A AFF3 SV2B SLC26A3 PRSS51 SCN3B LGALS4 ZC2HC1A CDH17
STMN1 MTCO3P35 KCNH5 SLC8A1 FSIP2 KIF5A UNC80 ENC1 USP46 CTTNBP2 KCNB1 PGAP1 UNC5D GRIA1 CTNNA2 SHPRH UNC13A MAB21L3 HYDIN2 PNMA2 SULT1B1 ZNF700 CNKSR2 LIMCH1 KIF3C
ZSWIM6 TULP4 CCDC14 CLVS2 DNAJC6 FBXO30 WDR47 PHACTR3 ARID1B GABRA4 OR7E97P PHF24 ZFP37 CSMD3 BMPR2 GPA33 FRRS1L AFF2 SHANK2 GPR12 ZNF365 KIAA1549 STMN2 SOX11 DOK6
RUFY2 AK5 WSB2 FAM117B FER SYT4 KRT20 KIAA1328 CYP46A1 MS4A12 SRSF6 SOBP CALM1 KIF21A RASAL2 RUFY3 GABBR2 SLAIN1 AKAP11 PLPPR4 GRIA3 NWD2 MYO9A PUS7L ST8SIA5
CTNND2 PPP1R9A HS6ST3 ELMOD1 HECTD4 DNM3 RB1CC1 ANKS1B ATP9B ARL10 SLC22A23 FAM228B ZNF280D HTN1 NEUROD6 NEO1 EPHA6 MAP1A DYNC1H1 SRGAP1 BEND6 TIGD1 RNF112 ARHGEF9 SH3GL3
WDFY3 TMEM178B PCDH11X DUSP5P1 ZG16 RTN4 CDC42BPA FMNL2 MYORG CCDC144BP GABRB3 TTC28 GRIN2A BTBD8 CAMKV RAPGEF4 SHISA9 CEACAM7 ATP8B1 XKR4 CHP2 ADAM32 B4GALNT2 EPHA4 PCDH19
